Disease: glutamate formiminotransferase deficiency
Species: Rattus norvegicus
Database: Alliance of Genome Resources disease annotations
Description: A vitamin metabolic disorder characterized by elevated formiminoglutamate in urine and plasma and variable intellectual, developmental, and hematological phenotypes that has material basis in homozygous or compound heterozygous mutation in the FTCD gene on chromosome 21q22.3.
Identifier: DOID:0111679
Synonyms: Arakawa syndrome 1; FIGLUria; FIGLU-Uria; formiminoglutamic acidemia; formiminoglutamic aciduria; formiminoglutamicaciduria (FIGLU-uria)
Parent terms: is a vitamin metabolic disorder; is a autosomal recessive disease
Evidence codes: IEA electronic annotation

Associated genes (1):
- Ftcd (formimidoyltransferase cyclodeaminase): implicated via orthology, IEA based on FTCD (Hsa)
